Gene list: Molluscum Contagiosum
Species: Homo sapiens
Database: Enrichr library DisGeNET
Set type: genes associated with a disease
Resource: https://www.disgenet.org

Genes (9):
- CCR8 (C-C motif chemokine receptor 8)
- DEDD (death effector domain containing)
- IFNB1 (interferon beta 1)
- FLG (filaggrin)
- TLR9 (toll like receptor 9)
- IFN1@ (interferon, type 1, cluster)
- CFLAR (CASP8 and FADD like apoptosis regulator)
- EGF (epidermal growth factor)
- TLR3 (toll like receptor 3)
